GO0035091 phosphatidylinositol binding
Rattus norvegicus, miEAA, miRWalk GO mature

microRNAs (2):
- rno-miR-1-3p
- rno-miR-132-3p
